Organism: Mus musculus
Source: miEAA, miRWalk GO mature

microRNAs (32):
mmu-let-7b-5p, mmu-miR-103-3p, mmu-miR-124-3p, mmu-miR-136-5p, mmu-miR-140-5p, mmu-miR-149-5p, mmu-miR-15a-5p, mmu-miR-17-5p, mmu-miR-181a-5p, mmu-miR-183-5p, mmu-miR-190a-5p, mmu-miR-195a-5p, mmu-miR-19b-3p, mmu-miR-1a-3p, mmu-miR-223-3p, mmu-miR-24-3p, mmu-miR-26a-5p, mmu-miR-297a-5p, mmu-miR-29a-3p, mmu-miR-29b-3p, mmu-miR-29c-3p, mmu-miR-301b-3p, mmu-miR-30e-5p, mmu-miR-324-3p, mmu-miR-340-5p,
mmu-miR-34b-5p, mmu-miR-362-5p, mmu-miR-375-3p, mmu-miR-425-5p, mmu-miR-541-5p, mmu-miR-7b-5p, mmu-miR-9-5p

microRNA set: GO0006281 dna repair
